# histone H3K14 deacetylase activity (GO:0031078)

Organism: Mus musculus
Source: miEAA, GO Annotations indirect mature

microRNAs (1):
mmu-miR-340-5p
